Organism: Mus musculus (genes given as human orthologs)
Source: Harmonizome dataset MPO Gene-Phenotype Associations
Set type: phenotype
Association: gene-phenotype associations from phenotyping studies of knockout mice
Measurement: association by various assays depending on phenotype

Genes (7):
- AGT (angiotensinogen)
- NOS2 (nitric oxide synthase 2)
- SCT (secretin)
- SCTR (secretin receptor)
- TRPV4 (transient receptor potential cation channel subfamily V member 4)
- VAV2 (vav guanine nucleotide exchange factor 2)
- VAV3 (vav guanine nucleotide exchange factor 3)

Gene list: abnormal circulating antidiuretic hormone level
deviation from the normal concentration of the peptide hormone in the blood that is normally released by the neurohypophysis to control water metabolism and balance by regulating water loss; it also contracts smooth muscle (Mammalian Phenotype Ontology, MP_0005609)
Link: http://www.informatics.jax.org/searches/Phat.cgi?id=MP:0005609
